# Kidne magenta module list

Organism: Homo sapiens
Source: Enrichr library Enrichr Users Contributed Lists 2020
Set type: gene lists contributed by users
Resource: https://maayanlab.cloud/Enrichr

Genes (545):
A1BG, ABCC3, ABCD1, ABI3, ACAP1, ACRBP, ADAM8, ADAMTSL4, ADAP2, ADD2, ADORA3, AHNAK2, AIF1, AIM2, AKNA, ALOX15B, ALOX5, ANXA1, ANXA2R, AP3S1, APBB1IP, APOBEC3B, APOBEC3D, APOBEC3F, APOBEC3G,
APOBEC3H, APOBR, APOC1, AQP9, ARHGAP22, ARHGAP9, ARHGDIB, ARID5A, ARL11, ASGR1, ATP1A3, BATF, BATF3, BAX, BCL11B, BCL2A1, BID, BIN2, BIRC7, BTLA, BTN2A1, BTN2A2, BTN2A3P, C1QA, C1QB,
C1QC, C1QL1, C1S, C2, C3, C5AR1, CACNA2D4, CARD11, CARMIL2, CASP1, CASP4, CASP5, CCDC141, CCDC74A, CCDC74B, CCDC88B, CCL18, CCL22, CCL3, CCL3L1, CCL3L3, CCL4, CCL4L1, CCL4L2, CCL5,
CCR4, CD14, CD2, CD244, CD247, CD27, CD300A, CD300C, CD300E, CD300LB, CD300LF, CD37, CD38, CD3D, CD3E, CD3G, CD40, CD40LG, CD44, CD48, CD52, CD6, CD69, CD7, CD72,
CD74, CD79A, CD8A, CD8B, CD8B2, CD96, CDHR1, CEBPA, CFB, CFD, CFP, CHFR, CHIT1, CHRNA1, CIMAP1B, CLEC2D, CLEC4F, CLIC3, CMTM3, CP, CRYBB1, CSF1, CSF2RA, CSF3R, CST7,
CTSE, CTSW, CTSZ, CXCL10, CXCL13, CXCR3, CXCR5, CXCR6, CYBA, CYP2S1, CYP3A5, CYTH4, DCLK1, DCSTAMP, DDX41, DEF6, DEGS1, DGKA, DNAJC5B, DOK1, DOK2, DOK3, DPEP2, DTHD1, DUSP10,
DUSP4, EBI3, EFHD2, EHBP1L1, EMILIN2, EMP3, ENKUR, ERMN, EVL, FABP5, FABP5P3, FABP6, FAM78A, FAM78B, FASLG, FBXO41, FCER1G, FCGR1A, FCGR1BP, FCHO1, FCMR, FCRL2, FCRL3, FCRL5, FCRL6,
FERMT3, FFAR4, FGR, FMNL1, FOLR2, FOLR3, FOXP3, FUT7, FXYD5, GABBR1, GAL3ST1, GBGT1, GBP1, GBP2, GBP3, GFI1, GMIP, GNA15, GPR18, GPR84, GPSM3, GRAMD1A, GRAP2, GSDMA, GTSF1,
GZMB, GZMH, GZMK, GZMM, HAPLN1, HCK, HCLS1, HCST, HK3, HLA-DOB, HLA-DQB1, HLA-DQB2, HLA-DRB1, HLA-DRB3, HLA-DRB4, HLA-DRB5, HMOX1, HPS3, HSD3B7, HSPB8, HTRA4, HVCN1, IBSP, ICAM1, ICOS,
IDO1, IFI30, IFI44, IFNAR2, IFNGR2, IGFBP3, IGFLR1, IGLL1, IGLL5, IGSF21, IGSF6, IKBIP, IKZF1, IKZF3, IL12RB1, IL15, IL15RA, IL16, IL20RB, IL21R, IL24, IL2RG, IL34, IL4I1, IL9R,
INPP5D, IRF7, ISG15, ISG20, ITGAD, ITGAL, ITGAX, ITGB2, ITK, ITPRIPL1, JAKMIP1, JAML, KCNN4, KCNQ5, KIAA0408, KIF21B, KIR2DL1, KIR2DL2, KIR2DL3, KIR2DL4, KIR2DL5A, KIR2DL5B, KIR2DP1, KIR2DS1, KIR2DS2,
KIR2DS3, KIR2DS4, KIR2DS5, KIR3DL1, KIR3DL2, KIR3DL3, KIR3DP1, KIR3DS1, KLRB1, KLRC1, KLRC4, KLRD1, KRT81, LAG3, LAIR1, LAIR2, LAMP3, LAPTM5, LAT2, LCK, LCP2, LGALS1, LGALS12, LGALS9, LGALS9B,
LGALS9C, LGI4, LILRA1, LILRA2, LILRA3, LILRA4, LILRA5, LILRA6, LILRB1, LILRB2, LILRB5, LIMD2, LPXN, LRFN1, LST1, LTA, LTB, LTC4S, LY86, LY9, LY96, MAN2B1, MAP3K14, MAP3K7CL, MAP4K1,
MARCO, MATK, MCEMP1, MFNG, MIAT, MICAL1, MLKL, MMP25, MNDA, MS4A14, MS4A4A, MS4A4E, MSC, MUC16, MYB, MYDGF, MYO1F, MYO1G, MYO9B, NABP1, NCF1, NCF1B, NCF1C, NCR3, NELL2,
NFAM1, NFE2L3, NFKB2, NINJ2, NLRC3, NLRC5, NLRP12, NMI, NNMT, NOD2, NPFFR1, NTNG2, OAS1, OASL, OPRD1, OSCAR, OSM, OTOA, P2RX5, P4HB, PALD1, PARVG, PATL2, PHLDA3, PIK3R5,
PIK3R6, PILRB, PKD2L1, PLA2G2D, PLA2G7, PLAC8, PLAUR, PLB1, PLD4, PLEKHO1, PLEKHO2, PLOD2, PLOD3, PML, PNCK, POU2F2, PPP1R18, PRAM1, PRF1, PRR7, PSMB10, PSMB8, PSMB9, PSTPIP1, PTGDR,
PTHLH, PTPN22, PTPN7, PTPRCAP, PVRIG, PYHIN1, RAB37, RAB42, RAB7B, RAC2, RASAL3, RASSF5, RELB, RELT, RGS1, RGS10, RGS14, RGS19, RGS20, RHBDF2, RHOH, RIMBP3, RIMBP3B, RIMBP3C, RNASE2,
RNASE3, RNASET2, RNF166, RPGRIP1, RRAD, RUFY4, RUNX2, RUNX3, S100A3, S100A8, S1PR4, SAMD3, SCML4, SCN1B, SDC3, SDS, SFXN3, SH2D2A, SH2D5, SH3BGRL3, SHOX2, SIGLEC1, SIGLEC10, SIGLEC11, SIGLEC14,
SIGLEC16, SIGLEC24P, SIGLEC5, SIGLECL1, SIPA1, SIRPB1, SIRPG, SIT1, SLAMF1, SLAMF6, SLAMF7, SLAMF8, SLC11A1, SLC12A5, SLC15A3, SLC46A2, SLC9A9, SLCO5A1, SNAI3, SNX20, SP140, SP140L, SPHK1, SPIB, SPN,
SPTA1, STAB1, STAC3, STAG3, STARD5, STAT4, STMN3, SYTL1, SYTL3, TAP1, TAPBP, TBC1D10C, TBX21, TBXAS1, TCIRG1, TESPA1, TGFBI, THEMIS, TIFAB, TIGIT, TIPE2, TMEM140, TMEM156, TMEM176A, TMIGD3,
TMPRSS6, TMSB10, TNFRSF17, TNFRSF9, TNFSF13B, TNFSF14, TNFSF9, TOX, TPRG1, TRADD, TRAF1, TRAF2, TRAT1, TREM1, TREM2, TREML1, TRIM36, TRPC2, TRPM2, TRPV2, TSPAN32, TSPAN4, TUBA1A, TUBA1B, TYMP,
TYROBP, UBASH3A, UBD, UNC13D, VAMP5, VAV1, VCAN, VSIG1, WAS, WIPF1, XAF1, XCL1, XCL2, ZBP1, ZBTB32, ZC3H12D, ZMYND15, ZNF469, ZNF683, ZNF831
